SNAP91
Homo sapiens, miEAA, miRTarBase mature

microRNAs (2):
- hsa-miR-26b-5p
- hsa-miR-335-5p
